# Snijders Blok-Campeau syndrome

Organism: Rattus norvegicus
Source: Rat Genome Database disease ontology annotations
Evidence codes: ISO sequence orthology

An autosomal dominant intellectual developmental disorder characterized by global developmental delay with delayed speech acquisition, impaired intellectual development of variable severity, and hypotonia that has material basis in heterozygous mutation in the CHD3 gene on chromosome 17p13.

Genes annotated directly (1):
- Chd3 (chromodomain helicase DNA binding protein 3): ISO from OMIM; ISO from ClinVar PMID:22495309

Identifier: DOID:0070668
Synonyms: CHD3-RELATED CONDITION; CHD3-RELATED DISORDER; IDDMSF; INTELLECTUAL DEVELOPMENTAL DISORDER WITH MACROCEPHALY, SPEECH DELAY, AND DYSMORPHIC FACIES; SNIBCPS
Parent terms: is a autosomal dominant intellectual developmental disorder; is a Facies; is a Macrocephaly; is a Language Development Disorders
